Organism: Macaca mulatta
Source: Gene Ontology annotations
Aspect: cellular component
Evidence codes: IEA electronic annotation

Genes annotated directly (2):
- PDGFA: part of, IEA
- PDGFRA: part of, IEA

GO term: platelet-derived growth factor receptor-ligand complex
A tetrameric protein complex consisting of two platelet-derived growth factor (PDGF) receptor subunits and two PDGF ligand subunits. Binding of the PDGF ligand dimer to the PDGF receptor in the plasma membrane induces receptor dimerization and activation. PDGFs are involved in a wide variety of signaling processes and are found in all vertebrates. At least two different receptor chains (A and B) and four types of ligand chains (A, B, C, and D) are known forming a wide variety of combinations of receptor-ligand complexes.
Identifier: GO:1990270
Synonyms: PDGF receptor-ligand complex
Parent terms: is a plasma membrane protein complex
